# secondary acute myeloid leukemia

Organism: Homo sapiens
Source: DisGeNET, all sources
Class: Neoplastic Process

Score 0.3 or more (1):
- TET2 (tet methylcytosine dioxygenase 2)

Score 0.1 to 0.3 (2):
FLT3, KMT2A

Score below 0.1, mostly text-mined (88):
RUNX1 CPOX EBP TBX22 CD34 ABCB1 ASXL1 CSF3R JAK2 NPM1 TP53 TBC1D9 CBL IDH1 IL3 ABL1 BCL2 DNMT3A ETV6 MECOM IDH2 INPP5D NRAS PTPA U2AF1
IKZF1 BCOR MIR181B1 BCR CALR CD6 CD14 MS4A1 CDKN1C CDKN2B CCR7 CSF3 CTNNB1 CUX1 EZH2 FANCB FLT1 FLT4 GPX3 GSTM1 GSTT1 JARID2 KDR LBR MMP2
MMP14 MPL MYH11 SEPTIN2 PER1 MAPK8 PTPN11 RARS1 RET SCT SOAT1 THPO VEGFA HRX CNTNAP1 ARHGEF1 AURKB ABCG2 ESPL1 BCL2L11 SEMA3A CEP43 SEPTIN6 CRTC1 SF3B1
SETBP1 FOXP1 KRT20 DHX29 ASRGL1 SOX7 PRSS27 MAML2 DNER CEP170B MIR196B ALL1 SAMD9L

UMLS: C0280449
